Disease: Drug-induced neutropenia
Species: Homo sapiens
Database: DisGeNET, all sources
UMLS: C0272178
Class: Disease or Syndrome

Score 0.1 to 0.3 (34):
- HLA-B (major histocompatibility complex, class I, B)
- C2 (complement C2)
- CD8B2 (CD8B family member 2)
- CHRM3 (cholinergic receptor muscarinic 3)
- CYP21A2 (cytochrome P450 family 21 subfamily A member 2)
- GNAS (GNAS complex locus)
- RAD23A (RAD23 nucleotide excision repair protein A)
- TAP2 (transporter 2, ATP binding cassette subfamily B member)
- IFT88 (intraflagellar transport 88)
- TSPOAP1 (TSPO associated protein 1)
- HCP5 (HLA complex P5)
- EHMT2 (euchromatic histone lysine methyltransferase 2)
- NMNAT2 (nicotinamide nucleotide adenylyltransferase 2)
- GSE1 (Gse1 coiled-coil protein)
- ADGRL2 (adhesion G protein-coupled receptor L2)
- TMEM245 (transmembrane protein 245)
- OSBPL3 (oxysterol binding protein like 3)
- SNHG32 (small nucleolar RNA host gene 32)
- KANSL2 (KAT8 regulatory NSL complex subunit 2)
- PHLDB2 (pleckstrin homology like domain family B member 2)
- RTN4RL1 (reticulon 4 receptor like 1)
- SILC1 (sciatic injury induced lincRNA upregulator of SOX11)
- PSORS1C1 (psoriasis susceptibility 1 candidate 1)
- SERINC5 (serine incorporator 5)
- HCG22 (HLA complex group 22)
- TTC6 (tetratricopeptide repeat domain 6)
- TEX9 (testis expressed 9)
- MROH6 (maestro heat like repeat family member 6)
- MICA (MHC class I polypeptide-related sequence A)
- MUC22 (mucin 22)
- LINC01762 (long independently transcribed non-coding RNA 1762)
- LINC01357 (long intergenic non-protein coding RNA 1357)
- EHMT2-AS1 (EHMT2 and SLC44A4 antisense RNA 1)
- SLCO1B3-SLCO1B7 (SLCO1B3-SLCO1B7 readthrough)

Score below 0.1, mostly text-mined (7):
CSF3, DECR1, FCGR3A, FMO3, HLA-DRB1, MPO, MIR17HG
